Organism: Homo sapiens
Source: miEAA, NPInter precursor

microRNAs (3):
- hsa-mir-222
- hsa-mir-448
- hsa-mir-6807

microRNA set: NDC1
